# positive regulation of antimicrobial humoral response (GO:0002760)

Organism: Mus musculus
Source: miEAA, GO Annotations indirect mature

microRNAs (1):
mmu-miR-129-5p
